Organism: Homo sapiens
Source: Rat Genome Database disease ontology annotations
Evidence codes: IAGP association of genotype and phenotype

Genes annotated directly (1):
- NDUFA2 (NADH:ubiquinone oxidoreductase subunit A2): IAGP from OMIM

Disease: nuclear type mitochondrial complex I deficiency 13
A nuclear type mitochondrial complex I deficiency that has material basis in homozygous or compound heterozygous mutation in the NDUFA2 gene on chromosome 5q31.3.
Identifier: DOID:0112076
Synonyms: MC1DN13; NDUFA2-related condition
Parent terms: is a autosomal recessive disease; is a nuclear type mitochondrial complex I deficiency
